Gene set: JHUEM-1
Species: Homo sapiens
Database: Enrichr library DepMap CRISPR GeneDependency CellLines 2023
Set type: genes whose CRISPR knockout reduces the fitness of a cancer cell line
Resource: https://depmap.org/

Genes (757):
AAAS, AARS2, ABHD11, ABHD15, ACD, ACHE, ADAM11, ADORA2B, ADRM1, ADSS2, AGAP2, AGBL3, AGO1, AIF1L, AJM1, AKIRIN1, ANHX, ANKRD17, ANKRD52, ANKRD65, ANP32E, ANXA2R, APOC1, APRT, AQP10,
AQP7, ARF1, ARHGAP1, ARID1B, ARID2, ARIH2, ARL10, ARL13B, ARMC6, ARPP19, ARSA, ASB6, ASH1L, ATP1B3, ATP23, ATP2B3, ATP5IF1, ATP5MC1, ATP5ME, AURKAIP1, B3GNT6, BAP1, BAZ1B, BBLN, BCAP31,
BCDIN3D, BCL2L12, BCOR, BCORL1, BDH2, BECN1, BET1L, BIN1, BLTP2, BOD1, BPNT1, BRCA1, BRCA2, BRK1, BRMS1, C10orf90, C12orf57, C16orf86, C16orf95, C17orf58, C17orf75, C19orf44, C1QBP, C2CD4D, C8orf33,
CA5A, CACNB3, CAD, CARM1, CAST, CC2D1B, CCDC137, CCDC142, CCDC184, CCDC43, CCDC61, CCDC74B, CCDC85B, CCDC92, CCL5, CCNE1, CD1D, CD68, CDC25A, CDCA3, CDH15, CDKN1B, CEBPB, CENPF, CENPV,
CENPX, CEP131, CERS2, CFAP97D1, CHAMP1, CHID1, CHKA, CHRND, CHTF18, CIAO2A, CIDEB, CIT, CITED4, CIZ1, CLCC1, CLDN6, CLDND1, CLPP, CLUH, CNOT9, COA7, COA8, COASY, COIL, COMMD6,
COMMD8, COMTD1, COQ10A, COQ2, CORO6, COX11, COX18, COX6B1, COX6C, CPNE7, CPOX, CRACR2B, CREB3, CRK, CRYGC, CRYGD, CS, CTBP2, CTDSPL2, CTNNA1, CTXN1, CYC1, CYP27B1, CYS1, DAGLB,
DAND5, DAZAP2, DBI, DBNDD1, DCST1, DDN, DDX39A, DENND10, DGCR6, DIAPH1, DIAPH3, DIP2B, DLD, DNAJA1, DNM1, DPM2, DPPA5, DPY19L2, DPY30, DROSHA, DTD2, DUOXA2, DYNLT1, E2F3, E2F4,
EED, EEF1AKMT2, EEF1AKMT3, EGR4, EHMT1, EIF3L, EIF4EBP2, ELF4, ELL3, ELMOD3, ELOA, EMC4, ENKD1, ENPP7, ENSA, EPC1, EPOP, ERAL1, ERLIN2, FA2H, FAAP100, FAAP20, FADD, FAHD2A, FAM219A,
FAM222B, FAM229A, FAM50A, FAM76B, FANCF, FANCM, FASN, FBLIM1, FBXL6, FDFT1, FDX1, FERMT2, FLOT1, FNDC10, FOSL2, FOXL2, FOXS1, FRG1, FRG2C, GALE, GALK1, GATAD2A, GATC, GCH1, GCN1,
GCNT3, GDI2, GIPC1, GIPR, GJC3, GLI4, GLIPR1L1, GLRA1, GLRX3, GLRX5, GLS2, GLTP, GMFG, GNAQ, GOLGA2, GOLGA3, GOLGA6B, GPI, GRIN2A, GRSF1, GTSE1, GZMH, H1-2, H2AC21, H2AC8,
H2AZ2, H3-3B, H3C1, H3C10, HAP1, HAPLN2, HAPSTR1, HARS2, HAX1, HCFC1R1, HECTD1, HECTD3, HES7, HEXIM1, HJV, HMCES, HNRNPA0, HNRNPA1, HNRNPA2B1, HNRNPR, HOXA1, HOXA9, HOXC10, HOXC5, HOXD13,
HS1BP3, HSD11B1L, HSD11B2, HSD17B10, HUS1, HYDIN, ICE2, IER5L, IGFBP3, IGFBP6, IGFBP7, IGFLR1, IL12RB1, IL9R, IMPDH2, INHBE, INKA1, INS, IPO5, IPPK, IRF2BP2, ISYNA1, ITGAV, JAZF1, JMJD6,
JPH4, JUND, KATNB1, KBTBD4, KCTD10, KEAP1, KHDRBS1, KIAA0586, KIAA1143, KIAA1328, KIF18B, KIFBP, KLC3, KLF16, KLF5, KLHDC8A, KLHL11, KMT2D, KNTC1, KRT33A, KRTAP10-9, KRTAP4-3, KRTCAP2, LAMTOR4, LCE3A,
LCN6, LENG1, LGALS3BP, LIAS, LIMD2, LLPH, LMO4, LRRC73, LTB4R2, LTF, LUC7L2, LYRM9, MAIP1, MAN1A2, MANF, MAP1LC3A, MAP2K2, MAP3K11, MAP4K4, MAP6D1, MAPK15, MAPRE1, MARCHF9, MBTD1, MC1R,
MCCD1, MDM2, MDP1, MEAK7, MECOM, MECR, MED19, MEMO1, METTL1, METTL17, MICOS13, MIEN1, MIIP, MINDY2, MIPEP, MLX, MMP23B, MPP3, MRM2, MRPL1, MRPL12, MRPL14, MRPL15, MRPL17, MRPL18,
MRPL28, MRPL46, MRPL48, MRPL50, MRPL51, MRPL58, MRPS18B, MRPS18C, MRPS26, MRPS31, MRPS35, MRPS7, MT1F, MT1X, MT2A, MTCH2, MTMR4, MTRF1L, MUC20, MUS81, MXRA7, MYG1, MYLK2, MYO18A, MYO1H,
MYO6, MYSM1, MZF1, MZT2A, NAGLU, NAMPT, NCOA4, NCOA6, NDUFA2, NDUFA5, NDUFA6, NDUFA8, NDUFAF3, NDUFAF4, NDUFAF7, NDUFB11, NDUFB2, NDUFB4, NDUFB6, NDUFC1, NDUFS2, NDUFS3, NDUFV2, NFATC2IP, NFKBIE,
NIPBL, NISCH, NME2, NOA1, NOTO, NPEPPS, NPL, NTAN1, NUAK1, NUDT16L1, NUDT22, NUP42, NUPR2, NUTM2A, OGA, OGFR, OLFML3, OR1E2, OR2S2, OR7G2, OTUD3, OVCA2, OVGP1, P3H4, PABIR1,
PAGR1, PALM, PAQR6, PARD6G, PARL, PAX8, PAXIP1, PC, PCM1, PCNX3, PDCD5, PDCD6, PDHA1, PDS5A, PDZK1IP1, PEF1, PET117, PEX26, PGBD2, PGBDF, PGLYRP1, PHF12, PHYKPL, PI4K2A, PIGH,
PIGS, PILRB, PIMREG, PKN3, PLEKHM1, PLLP, PMM1, PMVK, PNOC, POGZ, POLE3, POLG2, POLQ, POU6F1, PPA2, PPARGC1B, PPM1D, PPM1G, PPP1R1A, PPP1R3E, PPP2R2A, PRDM10, PRDM7, PRDX2, PRKCI,
PRKD3, PRMT2, PROCA1, PRODH, PRPF39, PRR7, PRRC1, PRUNE1, PSD4, PSME2, PSMG1, PSPC1, PSTK, PTCH2, PTGES2, PTMS, PTOV1, PTTG1, PUM2, PYGM, PYM1, PYURF, RAB25, RAB26, RAB34,
RAB35, RABAC1, RABEPK, RABIF, RABL2B, RAC3, RANBP1, RARS2, RASA4, RB1CC1, RBBP7, RBM23, RBM34, RBSN, RCC1L, RCOR1, RDM1, RELA, REST, REX1BD, REXO2, RFX5, RFXAP, RGP1, RHBDF1,
RHBDL1, RHOF, RHPN1, RMND1, RNF123, RNF168, RNF181, RNF40, RNF41, RPE65, RPIA, RPL22L1, RPP25L, RPUSD3, RPUSD4, RRAD, RSAD1, RSPH6A, RTN3, SACK1D, SBSN, SCAF1, SCAF11, SCAND1, SCG5,
SCNM1, SCRN2, SCTR, SCYL1, SELENOH, SEPTIN11, SERHL2, SETD5, SETX, SEZ6, SFRP2, SFTPB, SGCA, SH3BP5L, SH3GL1, SH3GLB2, SHARPIN, SIGLEC11, SIGMAR1, SIMC1, SINHCAF, SLC19A1, SLC25A1, SLC25A22, SLC25A28,
SLC25A29, SLC25A41, SLC25A5, SLC25A51, SLC27A5, SLC2A1, SLC30A9, SLC31A1, SLC35F3, SLC38A2, SLC3A2, SLC4A1AP, SLC60A1, SLC7A13, SMARCA4, SMIM7, SMUG1, SNX22, SNX32, SP1, SPAG4, SPICE1, SPMIP6, SPTSSA, SRI,
SRRD, SRRM2, SSR1, SSTR2, STAG2, STARD7, STRC, SUZ12, SV2A, SZT2, TACC3, TADA2A, TAF13, TALDO1, TCERG1, TECR, TEN1, TESK1, TGIF1, THOC6, TIMMDC1, TIPRL, TK1, TKT, TLCD1,
TM2D2, TMEM106A, TMEM115, TMEM127, TMEM160, TMEM201, TMEM235, TMEM242, TMEM44, TMEM63A, TMEM82, TMEM97, TMSB10, TMX2, TNNT2, TOR1AIP2, TOR1B, TPH2, TRAF4, TRIM28, TRIM45, TRIM61, TRIP6, TRNP1, TSFM,
TUBB4B, TULP1, TWF1, UBAP2, UBE2A, UBE2E3, UBE2O, UBE2Q1, UBE2S, UCHL3, UCHL5, UCK1, UGCG, ULBP2, ULBP3, UMPS, UNC119, UNC50, UPF3A, UQCC3, UQCC6, UQCR10, URGCP, UROS, USF2,
USP15, USP18, USP19, USP38, UXS1, VCPIP1, VCPKMT, VILL, VKORC1L1, VMA21, VOPP1, VPS37B, VPS54, VPS9D1, VSIG10L, VTN, WDR38, WDR44, WDR45, WDR48, WDR54, WDR62, WDR83OS, WDR87, WDR88,
WDR91, WRN, XPR1, XXYLT1, XYLT2, YAP1, YPEL3, YWHAB, YWHAG, ZBED4, ZBTB34, ZBTB39, ZBTB45, ZFAND5, ZFP36L2, ZFR, ZFX, ZIC2, ZMIZ1, ZNF185, ZNF217, ZNF273, ZNF425, ZNF500, ZNF511,
ZNF593, ZNF596, ZNF622, ZNF658, ZNF687, ZNF771, ZNF839
